Organism: Homo sapiens
Source: Harmonizome dataset DisGeNET Gene-Phenotype Associations
Set type: phenotype
Association: gene-phenotype associations curated from genetic association studies
Measurement: genetic association by data aggregation from genome-wide association and other genetic association studies

Genes (11):
ACP5, FOXP3, LAT, CTLA4, LEPR, NFKB2, IL2RB, PLCG2, CARD14, BLOC1S6, STAT1

Gene list: Immune Dysregulation
Link: https://www.disgenet.org/browser/0/1/0/C1844666
